Organism: Homo sapiens
Source: ChEA3, Enrichr query co-occurrence library
Content: the 300 genes that most often appear with the factor in gene lists submitted for enrichment analysis

Co-occurring genes (289):
CXCL10, TGIF2LX, PMEL, ABCB1, CXCL8, RGS18, SLITRK2, UGT2B4, CPAMD8, AMELY, CFAP47, VCY, COX7B2, KDM5D, PLCZ1, SRY, FSCB, CDH18, EGR1, BPY2, HHAT, NCOA3, NR5A1, FGFR1, PCDH11Y,
DDX53, CDH19, PPDPFL, RPS4Y1, MYO18B, ZFY, DDIT4L, SLC6A2, HSFY2, KLF4, TPTE, HYAL1, MAGEA4, UTY, ID2, DLEC1, OTC, EIF1AY, DDX3Y, FOS, IL7R, SLCO6A1, TMSB4Y, TSPY1, LRP1B,
USP29, AKR1B1, LGALS12, TRPS1, TFDP3, MAGEC1, TSPY2, TTTY10, TOX2, DHRS9, CPA4, S100A8, LOXL2, LPAR1, USP9Y, KCTD11, C1QTNF1, ADAM2, FNDC1, PAEP, TBL1Y, MAGEB6, TTTY14, PDPK1, PPBP,
GALK2, S100G, RPS4Y2, PGR, FOXB1, SYN3, OSER1, SLURP1, KRT6A, EPHA3, LPA, AKR1C4, TXLNGY, TTTY13, DPP10, DUSP29, GASK1B, FSTL5, DLGAP2, NR3C2, ISX, CES1, DCAF12L2, GPR101, FMR1NB,
SERPINA7, PARP8, IRX1, CDH12, PRKY, GLI2, SEMG1, ERICH6, FZD9, LRCH4, MLF2, FAM47A, NR0B1, LIN28B, LRFN5, PHACTR1, PTPN20, CDH9, PDZRN4, MORC1, TCF7L2, ZNF157, RGSL1, CDY1, FGFBP2,
ANKRD30A, SPANXD, ZSWIM2, ALX4, LHFPL3, TECRL, TAC1, FOXG1, IRX4, RNF182, SLITRK6, PSCA, TRERF1, SCGB1A1, MS4A5, IRF2BPL, CCDC178, CCT8L2, NPBWR2, PXDNL, SCP2D1, UGT2B17, TFAP2D, DDR2, BANF2,
VSTM2L, ZBBX, LHX8, MELTF, IGFBPL1, ACTRT2, CHEK2, LEP, TSHZ3, POU4F2, CYP1A1, SPATA19, RGN, POU3F4, LUZP4, ESR1, MARCKS, TRPM2, DACH1, GJB2, BTF3P11, GSDMC, CPOX, IER3, EFHB,
IFIT3, CNTNAP5, IGLL1, POTED, MAGEC2, SPATS1, PAGE4, CDY2A, SPANXC, HSFY1, PCED1B, RAG2, CST8, PSMA7, BCHE, VSIG2, MOCOS, NR4A3, DMRTA1, CD38, PCDH7, CUX2, DMTF1, CADPS2, FOXM1,
ANKRD7, NPVF, GKN2, CAPZA3, XYLT1, ETS1, SOX14, DCAF12L1, MAGEB1, CPXCR1, PWWP3B, MAGEA6, CIMAP1D, MYF6, TLX3, CCL2, FADS1, AGR3, NRG3, SLITRK1, SMC1B, CAPSL, TMEM71, EPHA6, IGSF11,
SMAD2, IFIT2, EYS, OR6B1, MMP1, DEFB129, MME, MRLN, CEL, CYP21A2, ESRRG, LHX3, LCN2, MAFB, OLFM3, ADH7, PITX2, GUCA2B, GSX2, GC, CRLF2, STK31, FOXP1, NTF3, PRSS37,
DNAJB8, DSCR8, BIRC3, HEPACAM, NRG4, HTR2C, SHROOM2, KLF8, UBA2, ZXDA, TENT5D, SLC16A9, KRT14, KLF6, ASAP1, PKHD1L1, TSPYL5, SMIM29, CRISP2, KCNN2, OOSP2, CYP2A13, SFTA1P, FAM133A, DCAF4L2,
AKR1C3, ADTRP, CFHR5, SEMG2, ARHGAP42, RPA4, NLGN4Y, CYP4F22, LINC00305, SPANXB1, TTTY3, ZNF479, TTTY2, HSD3B2

Transcription factor: TGIF2LY (TGFB induced factor homeobox 2 like Y-linked)
